# ESRRA (estrogen related receptor alpha)

Organism: Homo sapiens
Source: ChEA3, GTEx co-expression library
Content: the 300 genes whose expression follows the factor's most closely across GTEx samples

Co-expressed genes (300):
CYC1, UQCRC1, COX5A, MDH2, NDUFA9, UQCRFS1, SDHB, AFG3L2, PRADC1, MRPS7, MRPL15, IDH2, PDHA1, HADHA, ECSIT, MRPL12, UQCRC2, COX10, OGDH, CS, CHCHD10, NDUFV2, NDUFB10, MRPS18B, COQ9,
ATP5F1D, NDUFS2, MAPKAPK3, CLUH, SDHA, SRL, HCCS, HADHB, NDUFA6, NDUFB11, IMMT, TNNC1, ECI1, GOT2, ATP5MC1, NDUFV3, SLC25A3, COX8A, NDUFV1, CKMT2, RTN4IP1, TACO1, NDUFS6, TMEM143, KGD4,
COX7B, MRPL2, TCAP, ECH1, UQCRQ, ENDOG, ACTN2, SLC25A11, ATP5PB, ATP5MC3, MYOM3, MLYCD, VDAC1, ATP5F1B, MACROD1, MRPS9, ETFA, COX6B1, NDUFB9, SUCLG1, FASTKD4, NDUFB3, ACO2, FITM1, COX6A2,
NDUFS1, SDHD, RPP25L, TRIM54, EMC6, GUCD1, MB, POLDIP2, NNT, CHCHD3, NDUFA12, PTGES2, C19orf47, MFN2, PLPP7, MYOM1, FH, MRPS24, ANKRD9, TRPT1, ATP5PD, ATP5F1C, EIF3K, PERM1, SLC25A4,
ETFDH, TUFM, BZW2, SAMM50, NDUFS7, MYOM2, OPA3, THAP4, UQCR10, NDUFAB1, COX7A1, MTIF2, UNC45B, HRC, PDHX, MRS2, RNFT1-DT, AIFM1, ATG4A, DMAC2, COX5B, OBSCN, MRPL46, GOT1, SFXN4,
ACADS, ATP5PF, PROB1, MRPL58, TIMM8B, PCBD2, TIMM21, MRPS18A, DLD, SGCG, SMPX, ATP5PO, SPAG7, MLX, SLC25A20, ATP2A2, NUDT8, RPP14, SLC29A2, MTLN, SMYD1, NMNAT1, HIGD2A, COQ10A, PACSIN3,
GYS1, ADPRHL1, FASTKD5, MYO18B, PGM1, MRPS12, QRSL1, STYXL2, RPL3L, CYCS, COPS5, ASB10, ALPK3, FABP3, DNAJA3, DLAT, MCRIP2, LDB3, NDUFA1, DNAJC11, NUDT19, NDUFB4, MRPS16, TIMM44, ASB11,
VDAC2, MRPS5, CLIC5, UQCR11, ATP5F1A, SYNPO2L, COQ8A, NIPSNAP2, NDUFA7, NDUFB5, MYPN, NDUFS3, HDHD5, LDHD, DCUN1D2, PLGRKT, MRPL38, MRPS22, PTGES3L, CMYA5, ENO3, ZNF672, IDH3B, LMOD2, GATD3,
MRPS30, MRPL34, DTWD2, MRPS33, COQ3, UBL4A, MRPS35, AIMP2, PHYH, COX17, ACADM, ZNF106, HSPB3, ALPK2, LRRC2, NRAP, IFRD2, PPP2R3B, MRPS10, WDR77, USP28, ANO5, FBXO40, RPUSD4, GNPAT,
RILP, PDHB, PSMD7, MAPKAPK2, NDUFC1, MYL2, TRDN, PPTC7, ATP5MF, FSD2, MTRES1, AK1, RRAGD, NDUFB7, RBM24, NDUFB2, CAV3, MRPS17, POPDC3, UQCRHL, MALSU1, MRPL27, KEAP1, PDE4DIP, FUNDC2,
ZNF41, CHCHD4, MRPL35, MYO18A, SIRT5, TMEM11, PSMB6, GTF3A, GPD1L, KCNJ11, PFKM, C6orf136, SLC22A5, MYOZ2, HSPB7, COQ5, TIMMDC1, NDUFB1, VWA8, NUDT22, LRRC39, SMIM26, UBAC1, ASB2, PEBP4,
MRPL14, TOMM40L, TACC2, STBD1, KLHL31, SLC35A4, MYH7, DCAF6, PRKAA2, TMEM182, CKM, MUL1, PPARA, APOBEC2, PDLIM5, VDAC3, NDUFS8, TADA2B, LMOD3, ENAM, ATP5ME, MRPS2, SAR1B, ADSS1, DGLUCY
